Organism: Mus musculus
Source: Rat Genome Database disease ontology annotations
Evidence codes: IEP expression pattern; IMP mutant phenotype; ISO sequence orthology

Genes annotated directly (6):
- Cfh (complement component factor h): IMP PMID:26802141 | exacerbates, ISO PMID:26802141
- Il17a (interleukin 17A): susceptibility, ISO PMID:20437253
- Il27 (interleukin 27): IEP PMID:24408967
- Nfkbia (nuclear factor of kappa light polypeptide gene enhancer in B cells inhibitor, alpha): susceptibility, ISO PMID:17463416; ISO PMID:29407193
- Tirap (toll-interleukin 1 receptor (TIR) domain-containing adaptor protein): ISO from CTD PMID:17322885
- Tlr9 (toll-like receptor 9): IMP PMID:17004992

Further genes annotated to more specific terms (53):
Adam17, Aicda, Alox5, Aqp4, Atm, Btk, C3, Camp, Ccl5, Cd14, Chi3l1, Crhr1, Crhr2, Crp, Cxcl1, Cxcl15, Cxcl9, Cysltr1, Cysltr2, Defb3, Hc, Hmox1, Hp, Ido1, Il15,
Il15ra, Il18, Il6, Irak4, Lep, Lepr, Lgals3, Lgals9, Mapk1, Mapk3, Marco, Masp2, Mbl2, Mmp2, Mmp9, Nod2, Nos2, Ntrk2, Pten, Rela, Serping1, Sftpd, Sirt1, Sting1, Tlr2,
Tlr4, Tnf, Trem1

Disease: Pneumococcal Infections
Infections with bacteria of the species STREPTOCOCCUS PNEUMONIAE.
Identifier: DOID:9000989
Synonyms: Pneumococcal Infection; Streptococcus pneumoniae Infection; Streptococcus pneumoniae Infections
Parent terms: is a Streptococcal Infections
Child terms with annotated genes: Pneumococcal Meningitis (23); Pneumococcal Pneumonia (36)
